Organism: Drosophila melanogaster
Source: FlyEnrichr library GO Biological Process GeneRIF Predicted zscore
Set type: genes predicted for the term from their co-expression with genes already linked to it

Genes (76):
Abl, ACC, Als2, Apc, Atg17, Atg2, Atg9, bchs, Bruce, cbt, CG3632, Chc, cher, chico, ck, Csk, Cyfip, Dark, Dhc64C, DIP2, disp, Dscam1, Dys, enok, gig,
Gprk2, Hnf4, htt, Ire1, Itpr, kay, kug, kuz, Lectin-galC1, Lrrk, mbc, mib1, Mondo, mop, msl-2, myo, mys, PAPLA1, par-1, Pcf11, pins, PlexA, pnr, poe, Ptp4E,
Rbcn-3A, RhoGEF2, Rme-8, rno, RtGEF, Sara, Sec16, shn, sl, Slik, smo, Sos, spen, spg, Stat92E, subdued, Sur, Taf1, Tak1, Ten-m, Tep4, Tig, Tnks, mTor, trio,
tud

Set: carbohydrate homeostasis (GO:0033500)
